Organism: Caenorhabditis elegans
Source: Alliance of Genome Resources disease annotations
Evidence codes: IEA electronic annotation

Associated genes (1):
- unc-86 (Transcription factor unc-86): implicated via orthology, IEA based on POU4F3 (Hsa), Pou4f3 (Mmu)

Disease: autosomal dominant nonsyndromic deafness 15
An autosomal dominant nonsyndromic deafness that is characterized by postlingual onset with high frequency progressive hearing loss and has material basis in mutation in the POU4F3 gene on chromosome 5q32.
Identifier: DOID:0110546
Synonyms: autosomal dominant deafness 15; autosomal dominant deafness 52; autosomal dominant nonsyndromic deafness 52; AUTOSOMAL DOMINANT NONSYNDROMIC HEARING LOSS 15; DEAFNESS, AUTOSOMAL DOMINANT 42; DFNA15
Parent terms: is a autosomal dominant nonsyndromic deafness
